Organism: Xenopus tropicalis
Source: Gene Ontology annotations
Aspect: cellular component
Evidence codes: ISS sequence or structural similarity

Genes annotated directly (2):
- ramac (RNA guanine-7 methyltransferase activating subunit): part of, ISS
- rnmt (RNA (guanine-7-) methyltransferase): part of, ISS

GO term: mRNA cap methyltransferase RNMT:RAMAC complex
A protein complex that consists of RNA guanine-7 methyltransferase (RNMT) and RNA guanine-7 methyltransferase activating subunit (RAMAC) and is involved in mRNA cap methylation.
Identifier: GO:0160130
Parent terms: is a methyltransferase complex
